# Mms19 (MMS19 cytosolic iron-sulfur assembly component)

Organism: Mus musculus
Source: RegNetwork

Targets (4):
Ewsr1, Maff, Iqcb1, Nfe2
